# KIF6

Organism: Homo sapiens
Source: miEAA, NPInter mature

microRNAs (2):
hsa-miR-339-5p hsa-miR-125a-3p
